M2 macrophage:Peripheral Blood
Homo sapiens, Enrichr library CellMarker Augmented 2021

Set type: marker genes of a cell type
Resource: http://biocc.hrbmu.edu.cn/CellMarker/

Genes (12):
IL1B CXCR4 CD163 CD14 FCER2 RETNLB CLEC4A IL1A TNFSF10 CD36 CD209 MRC1
